Organism: Caenorhabditis elegans
Source: Gene Ontology annotations
Aspect: molecular function
Evidence codes: IBA biological aspect of ancestor; IEA electronic annotation

Genes annotated directly (1):
- R06C7.6: enables, IEA; IBA

GO term: protein-N-terminal glutamine amidohydrolase activity
Catalysis of the reaction: N-terminal L-glutaminyl-[protein] + H2O = N-terminal L-glutamyl-[protein] + NH4+. This reaction is the deamidation of an N-terminal glutamine residue of a protein.
Identifier: GO:0070773
Synonyms: NtQ-amidase activity
Parent terms: is a hydrolase activity, acting on carbon-nitrogen (but not peptide) bonds, in linear amides; is a catalytic activity, acting on a protein
